Streptomyces verticillus: curated Gene Ontology annotations
Source: UniProt-GOA
Evidence codes: IDA direct assay

non-ribosomal peptide synthetase activity (molecular function, GO:1904091)
- blmI (Carrier domain-containing protein): enables, IDA PMID:10421758
